Gene set: Gustatory areas, layer 5
Species: Mus musculus
Database: Enrichr library Allen Brain Atlas
Set type: genes expressed above or below the brain average in a brain structure
Resource: http://www.brain-map.org/

Up-regulated or higher (301):
Fat3, Spg11, C12ORF71, Plod2, Pir, Yap1, Akirin1, Rnf130, Gbp5, Zap70, Cox19, Mrpl58, Eif2b4, Ythdc1, Lrriq1, B4galt6, Sel1l, MORC2, Ankra2, Meaf6, Adamts9, Fgl1, Alg6, Vps8, Lgals12,
Ppp1r3f, Pdia3, Thoc3, Ppt1, Cant1, Grpr, Ap3s1, Slpi, Hint2, Runx1, Ppfia3, Sumo1, Cask, Abcc9, Pde4b, Mef2b, Armc8, Abl1, Cnot1, Alkbh8, Eloc, Rnf138, C6ORF203, Fdft1, Pde6d,
Macrod2, Trappc2l, Clspn, Timm22, Anapc13, Rtl1, Zfyve27, Gtf2h3, Rad18, Adh5, Sh3gl3, C4ORF33, Ndst2, Fancg, Naa16, Grm3, Tor1aip1, Aga, Vkorc1l1, Slitrk5, Pias4, C19ORF60, Rcan1, Cep55, Disc1,
Gtf2f2, Aldh1b1, Wdr12, Apom, Myof, Nfia, Rab7, St6gal2, Emd, Hoxc6, Abtb1, LOC102723545, Miip, Afap1l1, Angel2, Nanos2, Htr2a, Nagk, C5ORF52, Adam10, Spire1, Tbcd, Taok1, Srr, Pcsk9,
Taf9, Slc49a4, Tax1bp1, Bmp8a, Sdk1, Dstn, Cfap68, Ebna1bp2, Pdlim7, Samd4b, Lamb3, C21ORF59, Msln, Zc3h14, Gmip, Acvr1b, Scyl1, Mocs2, Leng9, C4ORF26, Smap1, C10ORF90, Commd4, Nexn, Mrpl37,
Gimap8, Dda1, Aldh3a1, Plaur, Pigk, Efhd2, PIH1D3, Cnnm3, Pou2f2, Bok, Vps72, Ercc4, Kiss1, Ptdss2, Lrrc57, Cdc34, Scn11a, Gadl1, Cibar1, Riok3, Tex10, Mixl1, Plk4, Esrp1, Ndufc2,
Tyrobp, Rnf151, Med1, Acbd6, Nudt14, Ubl5, Nanog, Slc10a7, Naa25, C17ORF49, Mms19, Brd7, Prkci, Kat14, Clk2, Zfp366, Snx18, Rcsd1, Ager, Tbxa2r, Zmat5, Usp10, Zc3h6, Ppp6c, Pcnx2,
Rufy4, Rars2, Mob1a, Wdr4, Fat1, Aco1, Timm8b, 4833439L19Rik, LOC100129361, Helb, Hddc3, Nfyb, Xrcc6, Cwc22, Dab2ip, Ccdc81, Vta1, Stub1, Ccnh, Slc68a1, Chit1, Sox18, Synpo2l, Olfm1, Cyb5b,
Crnkl1, Cnr2, Bnip3, Hnrnpf, Egr4, Rassf2, Secisbp2l, Ralbp1, Hoxb2, Tmem39b, Etnk2, Actn4, Pcif1, Or10p1, Polr2k, Lasp1, Larp1, Eefsec, Gcc1, Ypel3, Fbxo42, Dhx57, C11ORF57, Ep300, Rdh12,
Zdhhc5, Zmynd15, Diablo, Myl4, Ttc7, Wsb2, Cwc25, Nudcd3, Paics, Tbrg1, C1ORF185, Npat, Dnajc17, Mrps5, Tmem120b, Zfp637, Yju2, Mip, Rusc2, Mpdu1, Lrp3, Eipr1, Pkdrej, Adck1, Dnaaf5,
Zfp410, Lins1, Tmeff1, Pyy, Klk5, Asah1, Ascc1, Snrpb2, Pdgfa, Zfp697, Bag4, Trappc6b, Polr3h, Slc5a1, Negr1, Igdcc3, Ssbp3, Pars2, Amhr2, Omg, Ccdc86, Mindy4, Rundc3b, Hgf, Insig2,
Dkk2, Tgif2lx1, Ptrh2, Zfp647, CCL21, Paox, Gcc2, Kctd10, Nudt1, Kctd11, Actr2, Chmp1a, Fzd2, Emid1, Tmpo, Epn2, Chd2, Prph2, Prph, Ino80, Myo10, Mrps21, Exosc2, Pik3r5, Utp25, Ctnna2

Down-regulated or lower (300):
Acbd7, Acp2, Acrv1, Acsm4, Actn2, Actr5, Agtrap, Ahcyl2, Akr1b10, Aldh9a1, Alpk3, Amacr, Amtn, Amy2b, Ankrd29, Anxa4, Apeh, APOBEC3B, Arrdc1, Atad5, Atp13a4, Atp5pf, Atp7b, B3gnt5, Baiap3,
Bicc1, Boll, Brf2, C11ORF74, C19ORF38, C1ORF106, C1ORF50, C1ql2, C2, C2ORF61, C2ORF81, C5ORF46, Calhm4, Caprin2, Ccdc146, Ccl25, Cdc42ep5, Cdc45, Ces4a, Cfd, Chad, Chpt1, Cldn10, Cldn12, Cldn4,
Clic6, Cmtm8, Cp, Creb3l1, Cryba4, Crygn, Crygs, Ctrc, Cwc15, Cyp26b1, CYP2C18, D2hgdh, Dek, Dera, Dhrs7c, Dio1, Dlk1, Dmp1, Dna2, Dock11, Dpep2, Dpyd, Dusp2, Enpep, Epyc,
Eras, Erich6b, ERVFRD-1, Fam184a, Fam89b, Fan1, Fchsd2, Fermt3, Frrs1, Fxyd4, Fyttd1, Gch1, Gdpd4, Gjb5, Gjb6, Gmps, Gp2, Gpat3, Gpc4, Gpc5, Gpc6, Gpn3, Gpr156, Gpx2, Grb10,
Hacd4, Hdac10, Higd1a, Hmga1, Hopx, Hspb8, Hyal1, Igf2, Il17rb, Il17rc, Il1r2, Il27ra, Iqcf1, Irs2, Isl1, Itga3, Itgb1, Izumo3, Jam2, Junb, Kcnd3, Kcnk15, Kctd8, Kdm2b, Kdm4c,
KIAA0040, Kif6, Kirrel2, Klrg2, Krt13, Krt81, Lamp2, Lct, Lgals3bp, Lhx5, Lilrb4a, Lmx1b, Lpar6, Lrat, Lrig1, Ltbp1, Ly96, MAGEA11, Magel2, Masp2, Mc3r, Mcm8, Me2, Med8, Mfsd2a,
Mfsd6l, Mgmt, Mid1, Cblif, Mki67, Mmp15, Mmp7, Mogat1, Mrap2, Mthfd2, Mtm1, Nars2, Nrf1, Nlrp3, Nme8, Npff, Nr1h3, Nubpl, Nxnl2, Odad1, Odad4, Odf1, Or1j1, Or1m1, Or6s1,
Orai1, P2rx6, Pafah1b3, Pah, Pank2, Pappa, Parp10, Parva, Pbld1, Pcdhga6, Pde6b, Pdk4, Pdlim2, Pi4k2b, Pigh, Pign, Pigt, Pkd2l1, Pla2g12a, Pla2g7, Plpp2, Pou4f1, Ppie, Ppp4c, Prkag3,
Prr18, Prrx2, Ptger1, Pmp22, Rab11a, Rarres2, Rbm27, Rdh14, Rgs3, Rnf170, Rpl3l, Rps17, S100a16, S100a3, Scara5, Scn7a, Sectm1b, Sema5b, SERPINB1, Serpinf1, Serping1, Sgcg, Sh3tc2, Shroom4, Sil1,
Sirt1, Slc11a2, Slc13a3, Slc16a3, Slc17a6, Slc18a2, Slc25a15, Slc26a5, Slc35a3, Slc38a4, Slc39a12, Smc5, Smpd2, Smtn, Sntb1, Snx22, Srebf1, Stat3, Stk33, Stk36, Stx18, Sult6b1, Suv39h2, Sytl3, Taf9b,
Tafa4, Tanc1, Tas2r142-ps5, TAS2R60, Tbc1d16, Tdrd1, Tektl1, Tespa1, Tex11, Thsd4, Thumpd1, Tmem106c, Tmem14c, Tmem176a, Tmem184b, Tmem236, Tmem47, Tmprss11f, Tmub1, Tmx1, Tnfsf13b, Tob2, Tpcn2, Treml2, Trim56,
Tspan10, Tssk4, Ttc38, Ttc4, Txnrd1, Ube2t, Ubqlnl, Ubxn2a, Ufsp1, Upk1b, Vav1, Vcl, Vsig10, Vwa5a, Vwc2l, Vwce, Wbp2nl, Wdr31, Wnt2b, Zcrb1, Zfp30, ZNF267, ZNF688, ZNF726, Zswim5
